# Brain (part 1 of 5)

Organism: Homo sapiens
Source: Enrichr library Jensen TISSUES
Set type: genes or proteins expressed in a tissue or cell type
Resource: http://tissues.jensenlab.org/

Genes (13224):
A0A096LP93, A1BG, A2BGT6, A2M, A4D104, A4GALT, A6NFM0, AAAS, AACS, AADAT, AAGAB, AAK1, AAMDC, AAMP, AAR2, AARS1, AARS2, AASDH, AASDHPPT, AASS, AATF, ABAT, ABCA1, ABCA10, ABCA12,
ABCA13, ABCA2, ABCA3, ABCA4, ABCA5, ABCA7, ABCA8, ABCA9, ABCB1, ABCB11, ABCB5, ABCB7, ABCB8, ABCB9, ABCC1, ABCC10, ABCC3, ABCC4, ABCC5, ABCC8, ABCC9, ABCD2, ABCD3, ABCD4, ABCE1,
ABCF1, ABCF2, ABCF3, ABCG1, ABCG2, ABCG4, ABCG8, ABHD1, ABHD10, ABHD11, ABHD12, ABHD13, ABHD14B, ABHD16A, ABHD17B, ABHD17C, ABHD18, ABHD2, ABHD3, ABHD4, ABHD5, ABHD6, ABHD8, ABI1, ABI2,
ABI3BP, ABL1, ABL2, ABLIM1, ABLIM2, ABLIM3, ABR, ABRACL, ABRAXAS2, ABT1, ABTB1, ABTB2, ABTB3, AC006547, AC092811, AC145205, ACAA1, ACAA2, ACACA, ACACB, ACAD10, ACAD11, ACAD8, ACAD9, ACADM,
ACADS, ACADSB, ACADVL, ACAP1, ACAP2, ACAP3, ACAT1, ACAT2, ACBD3, ACBD4, ACBD5, ACBD6, ACBD7, ACCS, ACD, ACE, ACER3, ACHE, ACIN1, ACKR1, ACKR3, ACLY, ACMSD, ACO1, ACO2,
ACOT1, ACOT11, ACOT13, ACOT2, ACOT6, ACOT7, ACOT8, ACOT9, ACOX1, ACOX3, ACP1, ACP2, ACP3, ACP6, ACRBP, ACRV1, ACSBG1, ACSBG2, ACSF2, ACSF3, ACSL1, ACSL3, ACSL4, ACSL5, ACSL6,
ACSM5, ACSS1, ACSS2, ACSS3, ACTA1, ACTA2, ACTB, ACTBL2, ACTC1, ACTG1, ACTG2, ACTL6A, ACTL6B, ACTL7A, ACTL7B, ACTN1, ACTN2, ACTN4, ACTR10, ACTR1A, ACTR1B, ACTR2, ACTR3, ACTR3B, ACTR3C,
ACTR5, ACTR6, ACTR8, ACTRT1, ACVR1, ACVR1B, ACVR1C, ACVR2A, ACVR2B, ACVRL1, ACY1, ACYP1, ACYP2, ADA, ADA2, ADAM10, ADAM11, ADAM12, ADAM15, ADAM22, ADAM23, ADAM33, ADAM9, ADAMTS1, ADAMTS10,
ADAMTS14, ADAMTS16, ADAMTS18, ADAMTS3, ADAMTS4, ADAMTS7, ADAMTS9, ADAMTSL1, ADAMTSL2, ADAMTSL4-AS1, ADAP2, ADAR, ADARB1, ADARB2, ADAT1, ADAT2, ADCK1, ADCK2, ADCK5, ADCY1, ADCY10, ADCY2, ADCY3, ADCY5, ADCY6,
ADCY7, ADCY8, ADCY9, ADCYAP1, ADCYAP1R1, ADD1, ADD2, ADD3, ADGB, ADGRA1, ADGRA2, ADGRA3, ADGRB1, ADGRB2, ADGRB3, ADGRE2, ADGRE5, ADGRF5, ADGRG1, ADGRG6, ADGRL1, ADGRL2, ADGRL3, ADGRL4, ADGRV1,
ADH1A, ADH1B, ADH5, ADH6, ADHFE1, ADI1, ADIPOR1, ADIPOR2, ADIRF, ADISSP, ADK, ADM, ADNP, ADNP2, ADO, ADORA1, ADORA2A, ADORA3, ADPGK, ADPRM, ADPRS, ADRA2A, ADRB2, ADRB3, ADRM1,
ADSL, ADSS1, ADSS2, AEBP1, AEBP2, AEN, AFAP1, AFAP1L1, AFAP1L2, AFDN, AFF1, AFF2, AFF3, AFF4, AFG2A, AFG2B, AFG3L2, AFMID, AFP, AFTPH, AGA, AGAP1, AGAP10P, AGAP2, AGAP3,
AGAP5, AGBL3, AGBL4, AGBL5, AGFG1, AGFG2, AGGF1, AGK, AGL, AGMAT, AGO1, AGO2, AGO3, AGO4, AGPAT1, AGPAT2, AGPAT3, AGPAT4, AGPAT5, AGPS, AGRN, AGT, AGTPBP1, AGTRAP, AGXT,
AHCTF1, AHCY, AHCYL1, AHCYL2, AHDC1, AHI1, AHNAK, AHNAK2, AHR, AHSA1, AHSA2P, AHSG, AHSP, AIDA, AIF1, AIF1L, AIFM1, AIFM2, AIFM3, AIG1, AIM2, AIMP1, AIMP2, AIP, AIRIM,
AJM1, AJUBA, AK1, AK2, AK3, AK4, AK5, AK8, AK9, AKAP1, AKAP10, AKAP11, AKAP12, AKAP13, AKAP17A, AKAP19, AKAP4, AKAP5, AKAP6, AKAP7, AKAP8, AKAP8L, AKAP9, AKIP1, AKIRIN1,
AKIRIN2, AKNA, AKNAD1, AKR1A1, AKR1B1, AKR1B10, AKR1B15, AKR1C1, AKR1C2, AKR1C3, AKR1C4, AKR1C8, AKR1D1, AKR1E2, AKR7A2, AKR7A3, AKT1, AKT1S1, AKT2, AKT3, AKTIP, ALAD, ALAS1, ALAS2, ALB,
ALCAM, ALDH16A1, ALDH18A1, ALDH1A1, ALDH1A2, ALDH1A3, ALDH1B1, ALDH1L1, ALDH1L2, ALDH2, ALDH3A1, ALDH3A2, ALDH3B2, ALDH4A1, ALDH5A1, ALDH6A1, ALDH7A1, ALDH9A1, ALDOA, ALDOB, ALDOC, ALG1, ALG10, ALG10B, ALG12,
ALG13, ALG14, ALG2, ALG3, ALG5, ALG6, ALG8, ALG9, ALK, ALKBH2, ALKBH3, ALKBH4, ALKBH5, ALKBH6, ALKBH7, ALKBH8, ALMS1, ALOX5, ALOXE3, ALPK1, ALPK3, ALPL, ALS2, ALS2CL, ALYREF,
AMACR, AMBP, AMBRA1, AMD1, AMDHD2, AMER2, AMER3, AMFR, AMH, AMIGO1, AMIGO2, AMMECR1, AMMECR1L, AMN1, AMOT, AMOTL1, AMOTL2, AMPD2, AMPD3, AMPH, AMT, AMY2B, AMZ2, ANAPC1, ANAPC10,
ANAPC11, ANAPC13, ANAPC16, ANAPC2, ANAPC4, ANAPC5, ANAPC7, ANG, ANGEL1, ANGEL2, ANGPT1, ANGPT2, ANGPTL1, ANGPTL2, ANGPTL4, ANGPTL7, ANHX, ANK1, ANK2, ANK3, ANKDD1A, ANKDD1B, ANKEF1, ANKFY1, ANKH,
ANKHD1, ANKIB1, ANKLE1, ANKLE2, ANKMY1, ANKMY2, ANKRA2, ANKRD10, ANKRD11, ANKRD12, ANKRD13A, ANKRD13B, ANKRD13C, ANKRD13D, ANKRD16, ANKRD17, ANKRD18A, ANKRD20A1, ANKRD20A2P, ANKRD20A4P, ANKRD23, ANKRD26, ANKRD27, ANKRD28, ANKRD29,
ANKRD30A, ANKRD30B, ANKRD33B, ANKRD34A, ANKRD34B, ANKRD34C, ANKRD35, ANKRD36, ANKRD36C, ANKRD39, ANKRD40, ANKRD42, ANKRD44, ANKRD46, ANKRD49, ANKRD50, ANKRD52, ANKRD53, ANKRD54, ANKRD55, ANKRD6, ANKRD7, ANKS1A, ANKS1B, ANKS3,
ANKS6, ANKZF1, ANLN, ANO10, ANO3, ANO4, ANO6, ANO8, ANOS1, ANP32A, ANP32B, ANP32E, ANTKMT, ANTXR1, ANTXR2, ANXA1, ANXA11, ANXA2, ANXA3, ANXA4, ANXA5, ANXA6, ANXA7, ANXA8L1, AOAH,
AOC3, AOPEP, AP1AR, AP1B1, AP1G1, AP1G2, AP1M1, AP1M2, AP1S1, AP1S2, AP1S3, AP2A1, AP2A2, AP2B1, AP2M1, AP2S1, AP3B1, AP3B2, AP3D1, AP3M1, AP3M2, AP3S1, AP3S2, AP4B1, AP4M1,
AP4S1, AP5M1, AP5S1, AP5Z1, APAF1, APBA1, APBA2, APBB1, APBB2, APBB3, APC, APC2, APCDD1, APCDD1L, APEH, APEX1, APEX2, APH1A, APH1B, API5, APIP, APLF, APLN, APLNR, APLP1,
APLP2, APMAP, APOA1, APOA4, APOB, APOBEC3C, APOC1, APOC2, APOD, APOE, APOH, APOL1, APOL2, APOL3, APOLD1, APOO, APOOL, APP, APPBP2, APPL1, APPL2, APRT, APTX, AQP1, AQP11,
AQP3, AQP4, AQP5, AQP7, AQR, ARAF, ARAP1, ARAP2, ARAP3, ARB2A, ARC, ARCN1, AREL1, ARF1, ARF3, ARF4, ARF5, ARF6, ARFGAP1, ARFGAP2, ARFGAP3, ARFGEF1, ARFGEF2, ARFGEF3, ARFIP1,
ARFIP2, ARFRP1, ARG1, ARG2, ARGLU1, ARHGAP1, ARHGAP10, ARHGAP11B, ARHGAP12, ARHGAP15, ARHGAP17, ARHGAP18, ARHGAP19, ARHGAP20, ARHGAP21, ARHGAP22, ARHGAP23, ARHGAP24, ARHGAP25, ARHGAP26, ARHGAP27, ARHGAP28, ARHGAP29, ARHGAP30, ARHGAP31,
ARHGAP32, ARHGAP33, ARHGAP35, ARHGAP36, ARHGAP39, ARHGAP4, ARHGAP44, ARHGAP45, ARHGAP5, ARHGAP9, ARHGDIA, ARHGDIB, ARHGDIG, ARHGEF1, ARHGEF10, ARHGEF10L, ARHGEF11, ARHGEF12, ARHGEF17, ARHGEF18, ARHGEF2, ARHGEF25, ARHGEF26, ARHGEF3, ARHGEF37,
ARHGEF4, ARHGEF40, ARHGEF6, ARHGEF7, ARHGEF9, ARID1A, ARID1B, ARID2, ARID3B, ARID4A, ARID4B, ARID5A, ARID5B, ARIH1, ARIH2, ARIH2OS, ARK2C, ARK2N, ARL1, ARL10, ARL11, ARL13B, ARL15, ARL16, ARL17B,
ARL2, ARL2BP, ARL3, ARL4A, ARL4C, ARL4D, ARL5A, ARL5B, ARL6, ARL6IP1, ARL6IP4, ARL6IP5, ARL6IP6, ARL8A, ARL8B, ARLN, ARMC1, ARMC10, ARMC2, ARMC5, ARMC6, ARMC7, ARMC8, ARMC9, ARMCX1,
ARMCX2, ARMCX3, ARMCX4, ARMCX5, ARMCX6, ARMH1, ARMH3, ARMH4, ARNT, ARNT2, ARPC1A, ARPC2, ARPC3, ARPC4, ARPC5, ARPC5L, ARPIN, ARPP19, ARPP21, ARRB1, ARRB2, ARRDC1, ARRDC1-AS1, ARRDC2, ARRDC3,
ARRDC4, ARSA, ARSB, ARSD, ARSG, ARSJ, ARSK, ARSL, ART3, ART4, ARV1, ARVCF, AS3MT, ASAH1, ASAH2B, ASAP1, ASAP2, ASAP3, ASB1, ASB13, ASB14, ASB17, ASB3, ASB6, ASB7,
ASB8, ASCC1, ASCC2, ASCC3, ASCL1, ASF1A, ASF1B, ASGR1, ASH1L, ASH2L, ASIC1, ASIC2, ASIC4, ASL, ASMT, ASMTL, ASNS, ASNSD1, ASPA, ASPDH, ASPG, ASPH, ASPHD1, ASPHD2, ASPM,
ASPNAT, ASPSCR1, ASRGL1, ASS1, ASTE1, ASTN1, ASTN2, ASXL1, ASXL2, ASXL3, ASZ1, ATAD1, ATAD2, ATAD2B, ATAD3A, ATAD3B, ATAD3C, ATAT1, ATCAY, ATE1, ATF1, ATF2, ATF3, ATF4, ATF5,
ATF6, ATF6B, ATF7, ATF7IP, ATG10, ATG101, ATG12, ATG13, ATG14, ATG16L1, ATG16L2, ATG2A, ATG2B, ATG3, ATG4A, ATG4B, ATG4C, ATG4D, ATG5, ATG7, ATG9A, ATIC, ATL1, ATL2, ATL3,
ATM, ATMIN, ATN1, ATOH8, ATOSA, ATOSB, ATOX1, ATP10B, ATP10D, ATP11A, ATP11B, ATP11C, ATP12A, ATP13A1, ATP13A2, ATP13A3, ATP13A4, ATP13A5, ATP1A1, ATP1A1-AS1, ATP1A2, ATP1A3, ATP1A4, ATP1B1, ATP1B2,
ATP1B3, ATP2A1, ATP2A2, ATP2A3, ATP2B1, ATP2B2, ATP2B3, ATP2B4, ATP2C1, ATP2C2, ATP4A, ATP5F1A, ATP5F1B, ATP5F1C, ATP5F1D, ATP5F1E, ATP5F1EP2, ATP5IF1, ATP5MC1, ATP5MC2, ATP5MC3, ATP5ME, ATP5MF, ATP5MG, ATP5MJ,
ATP5MK, ATP5PB, ATP5PD, ATP5PF, ATP5PO, ATP6AP1, ATP6AP2, ATP6V0A1, ATP6V0A2, ATP6V0B, ATP6V0C, ATP6V0D1, ATP6V0E1, ATP6V0E2, ATP6V1A, ATP6V1B1, ATP6V1B2, ATP6V1C1, ATP6V1C2, ATP6V1D, ATP6V1E1, ATP6V1E2, ATP6V1F, ATP6V1G1, ATP6V1G2,
ATP6V1H, ATP7A, ATP7B, ATP8A1, ATP8A2, ATP8B1, ATP8B2, ATP8B4, ATP9A, ATP9B, ATPAF1, ATPAF2, ATPSCKMT, ATR, ATRAID, ATRIP, ATRN, ATRNL1, ATRX, ATXN1, ATXN10, ATXN1L, ATXN2, ATXN2L, ATXN3,
ATXN7, ATXN7L1, ATXN7L3, AUH, AUP1, AURKA, AURKAIP1, AURKB, AUTS2, AVEN, AVIL, AVL9, AVPI1, AXIN1, AXIN2, AXL, AZGP1, AZI2, AZIN1, AZIN2, B1AKH7, B1B108, B2M, B3GALNT1, B3GALNT2,
B3GALT2, B3GALT4, B3GALT6, B3GAT1, B3GAT2, B3GAT3, B3GLCT, B3GNT1, B3GNT3, B3GNT6, B3GNT8, B3GNT9, B4DH84, B4DUG6, B4GALNT1, B4GALNT3, B4GALNT4, B4GALT1, B4GALT2, B4GALT3, B4GALT4, B4GALT5, B4GALT6, B4GALT7, B5MC12,
B7WPI5, BAALC, BABAM1, BABAM2, BACE1, BACH1, BACH2, BAD, BAG1, BAG2, BAG3, BAG4, BAG5, BAG6, BAHCC1, BAHD1, BAIAP2, BAIAP3, BAK1, BAMBI, BANF1, BANP, BAP1, BASP1, BATF3,
BAX, BAZ1B, BAZ2A, BAZ2B, BBLN, BBOF1, BBOX1, BBS1, BBS10, BBS12, BBS2, BBS4, BBS5, BBS7, BBS9, BBX, BCAM, BCAN, BCAP29, BCAP31, BCAR1, BCAR3, BCAS1, BCAS2, BCAS3,
BCAT1, BCAT2, BCCIP, BCDIN3D, BCHE, BCKDHA, BCKDHB, BCKDK, BCL11A, BCL11B, BCL2, BCL2L1, BCL2L12, BCL2L13, BCL2L2, BCL3, BCL6, BCL6B, BCL7A, BCL7B, BCL7C, BCL9, BCL9L, BCLAF1, BCLAF3,
BCO2, BCOR, BCR, BCS1L, BDH1, BDH2, BDNF, BDP1, BECN1, BEGAIN, BEND3, BEND5, BEND6, BEND7, BEST1, BEST2, BET1, BET1L, BEX1, BEX2, BEX3, BEX4, BEX5, BFAR, BFSP1,
BFSP2, BGN, BHLHA9, BHLHE22, BHLHE40, BHLHE41, BHMT, BHMT2, BICC1, BICD1, BICD2, BICDL1, BICRA, BID, BIN1, BIN2, BIN3, BIRC2, BIRC3, BIRC5, BIRC6, BIVM, BKGD, BLCAP, BLK,
BLM, BLMH, BLOC1S1, BLOC1S2, BLOC1S3, BLOC1S4, BLOC1S5, BLOC1S6, BLTP1, BLTP2, BLTP3A, BLTP3B, BLVRA, BLVRB, BLZF1, BMAL1, BMERB1, BMI1, BMP1, BMP2K, BMP7, BMPER, BMPR1A, BMPR1B, BMPR2,
BMS1, BNC2, BNIP1, BNIP2, BNIP3, BNIP3L, BOC, BOD1, BOD1L1, BOK, BOLA1, BOLA2, BOLA2B, BOLA3, BORCS5, BORCS6, BORCS7, BORCS8-MEF2B, BPGM, BPHL, BPI, BPIFA3, BPNT1, BPNT2, BPTF,
BRAF, BRAP, BRAT1, BRCA1, BRCC3, BRD1, BRD10, BRD2, BRD3, BRD4, BRD7, BRD8, BRD9, BRDT, BRF1, BRF2, BRI3, BRI3BP, BRINP1, BRINP2, BRINP3, BRIX1, BRME1, BRMS1, BRMS1L,
BROX, BRPF1, BRPF3, BRSK1, BRSK2, BRWD1, BSCL2, BSDC1, BSG, BSN, BSPRY, BST1, BST2, BTAF1, BTBD1, BTBD10, BTBD16, BTBD17, BTBD2, BTBD3, BTBD6, BTBD7, BTBD8, BTBD9, BTD,
BTF3, BTF3L4, BTG1, BTG2, BTG3, BTK, BTN2A1, BTN2A2, BTN3A1, BTN3A2, BTN3A3, BTRC, BUB1, BUB1B, BUB3, BUD13, BUD23, BUD31, BYSL, BZW1, BZW2, C10orf62, C10orf88, C10orf90, C11orf24,
C11ORF48, C11orf58, C11orf65, C11orf68, C11orf71, C11orf87, C11orf96, C12orf43, C12orf57, C12orf76, C14orf119, C14orf132, C14orf93, C15orf40, C16orf46, C16orf89, C17orf100, C17orf107, C17orf58, C17orf75, C18orf32, C19orf12, C19orf25, C19orf33, C19orf44,
C19orf48P, C19orf53, C1D, C1GALT1, C1orf115, C1orf122, C1orf159, C1orf174, C1orf198, C1orf21, C1orf216, C1orf226, C1orf35, C1orf50, C1orf52, C1orf54, C1orf56, C1orf74, C1QA, C1QB, C1QBP, C1QC, C1QL1, C1QL3, C1QTNF1,
C1QTNF3, C1QTNF4, C1QTNF6, C1QTNF9B, C1R, C1S, C2, C20orf202, C20orf96, C21orf58, C21orf91, C22orf23, C22orf39, C22orf46P, C2CD2, C2CD2L, C2CD3, C2CD4A, C2CD4C, C2CD5, C2orf15, C2orf42, C2orf68, C2orf69, C2orf72,
C2orf80, C2orf81, C3, C3AR1, C3orf18, C3orf38, C3orf70, C4A, C4B, C4BPA, C4orf33, C4orf46, C5, C5orf15, C5orf22, C5orf24, C5orf34, C5orf58, C6orf120, C6orf136, C6orf47, C6orf62, C6orf89, C7, C7orf25,
C8orf33, C8orf34, C8orf44, C8orf58, C8orf76, C8orf82, C9J9V8, C9orf40, C9orf57, C9orf72, C9orf78, C9orf85, CA1, CA10, CA11, CA12, CA14, CA2, CA4, CA5B, CA8, CAAP1, CAB39, CAB39L, CABCOCO1,
CABIN1, CABLES1, CABLES2, CABP1, CABYR, CACFD1, CACHD1, CACNA1A, CACNA1B, CACNA1C, CACNA1D, CACNA1E, CACNA1F, CACNA1G, CACNA1H, CACNA1I, CACNA2D1, CACNA2D2, CACNA2D3, CACNB1, CACNB2, CACNB3, CACNB4, CACNG2, CACNG3,
CACNG4, CACNG6, CACNG8, CACUL1, CACYBP, CAD, CADM1, CADM2, CADM3, CADM4, CADPS, CADPS2, CALB1, CALB2, CALCOCO1, CALCOCO2, CALCRL, CALD1, CALHM1, CALHM2, CALM1, CALM2, CALM3, CALML3, CALML4,
CALN1, CALR, CALU, CALY, CAMK1, CAMK1D, CAMK1G, CAMK2A, CAMK2D, CAMK2G, CAMK2N1, CAMK4, CAMKK1, CAMKK2, CAMKV, CAMLG, CAMSAP1, CAMSAP2, CAMSAP3, CAMTA1, CAMTA2, CAND1, CAND2, CANT1, CANX,
CAP1, CAP2, CAPG, CAPN1, CAPN10, CAPN15, CAPN2, CAPN3, CAPN5, CAPN7, CAPN8, CAPN9, CAPNS1, CAPRIN1, CAPRIN2, CAPS, CAPS2, CAPZA1, CAPZA2, CAPZB, CARD10, CARD19, CARD8, CARD9, CARF,
CARHSP1, CARINH, CARM1, CARMIL1, CARMIL2, CARMIL3, CARNMT1, CARNS1, CARS1, CARS2, CARTPT, CASC3, CASD1, CASK, CASKIN1, CASKIN2, CASP2, CASP3, CASP4, CASP6, CASP7, CASP8, CASP9, CASQ1, CAST,
CASTOR1, CASTOR2, CASTOR3P, CAT, CATIP, CATSPER2, CATSPERG, CAV1, CAV2, CAVIN1, CAVIN2, CAVIN3, CBARP, CBFA2T2, CBFA2T3, CBFB, CBL, CBLB, CBLL1, CBLN1, CBLN2, CBLN4, CBR1, CBR3, CBR4,
CBS, CBX1, CBX2, CBX3, CBX5, CBX6, CBX7, CBX8, CBY1, CC2D1A, CC2D1B, CC2D2A, CCAR1, CCAR2, CCBE1, CCDC106, CCDC112, CCDC117, CCDC12, CCDC120, CCDC121, CCDC124, CCDC126, CCDC13, CCDC134,
CCDC136, CCDC137, CCDC14, CCDC141, CCDC142, CCDC146, CCDC148, CCDC149, CCDC150, CCDC154, CCDC159, CCDC171, CCDC174, CCDC175, CCDC180, CCDC183, CCDC184, CCDC186, CCDC198, CCDC22, CCDC25, CCDC28A, CCDC28B, CCDC3, CCDC30,
CCDC32, CCDC34, CCDC39, CCDC43, CCDC47, CCDC50, CCDC51, CCDC57, CCDC59, CCDC6, CCDC66, CCDC7, CCDC71, CCDC73, CCDC74A, CCDC74B, CCDC77, CCDC80, CCDC82, CCDC85A, CCDC85B, CCDC85C, CCDC86, CCDC87, CCDC88A,
CCDC88B, CCDC88C, CCDC9, CCDC90B, CCDC91, CCDC92, CCDC93, CCDC97, CCDC9B, CCHCR1, CCIN, CCK, CCKBR, CCL2, CCM2, CCN1, CCN2, CCN3, CCN5, CCNA1, CCNA2, CCNB1, CCNB1IP1, CCNB2, CCNB3,
CCNC, CCND1, CCND2, CCND3, CCNDBP1, CCNE2, CCNF, CCNG1, CCNG2, CCNH, CCNI, CCNI2, CCNJ, CCNJL, CCNK, CCNL1, CCNL2, CCNO, CCNQ, CCNT1, CCNT2, CCNY, CCNYL1, CCP110, CCPG1,
CCR1, CCR10, CCS, CCSAP, CCSER1, CCSER2, CCT2, CCT3, CCT4, CCT5, CCT6A, CCT6B, CCT7, CCT8, CCZ1, CCZ1B, CD109, CD14, CD151, CD160, CD163, CD164, CD164L2, CD1D, CD200,
CD22, CD244, CD27, CD274, CD276, CD2BP2, CD300A, CD300LF, CD302, CD320, CD34, CD36, CD37, CD4, CD44, CD46, CD47, CD53, CD55, CD58, CD59, CD63, CD68, CD74, CD81,
CD82, CD83, CD86, CD8A, CD9, CD93, CD99, CD99L2, CDADC1, CDAN1, CDC123, CDC14A, CDC14B, CDC16, CDC20, CDC20B, CDC23, CDC25B, CDC26, CDC27, CDC34, CDC37, CDC37L1, CDC40, CDC42,
CDC42BPA, CDC42BPB, CDC42BPG, CDC42EP1, CDC42EP2, CDC42EP3, CDC42EP4, CDC42SE1, CDC42SE2, CDC45, CDC50A, CDC50B, CDC5L, CDC6, CDC7, CDC73, CDCA3, CDCA4, CDCA5, CDCA7, CDCA7L, CDCA8, CDH1, CDH10, CDH11,
CDH12, CDH13, CDH15, CDH18, CDH19, CDH2, CDH20, CDH23, CDH24, CDH26, CDH3, CDH4, CDH5, CDH6, CDH8, CDH9, CDHR1, CDHR3, CDHR5, CDIN1, CDIP1, CDIPT, CDK10, CDK11A, CDK12,
CDK13, CDK14, CDK15, CDK16, CDK17, CDK18, CDK19, CDK2, CDK20, CDK2AP1, CDK2AP2, CDK3, CDK4, CDK5, CDK5R1, CDK5R2, CDK5RAP1, CDK5RAP2, CDK5RAP3, CDK6, CDK7, CDK8, CDK9, CDKAL1, CDKL1,
CDKL2, CDKL3, CDKL5, CDKN1A, CDKN1B, CDKN1C, CDKN2A, CDKN2AIP, CDKN2B, CDKN2C, CDKN2D, CDO1, CDPF1, CDR1, CDR2, CDR2L, CDRT4, CDS1, CDS2, CDT1, CDV3, CDY1, CDY1B, CDYL, CEACAM7,
CEBPB, CEBPD, CEBPG, CEBPZ, CECR2, CELF1, CELF2, CELF3, CELF4, CELF5, CELF6, CELSR1, CELSR2, CELSR3, CEMIP, CEMIP2, CENATAC, CEND1, CENPB, CENPBD1P, CENPC, CENPI, CENPK, CENPL, CENPN,
CENPO, CENPP, CENPQ, CENPT, CENPU, CENPV, CEP104, CEP120, CEP126, CEP131, CEP15, CEP152, CEP162, CEP164, CEP170, CEP170B, CEP19, CEP192, CEP20, CEP250, CEP290, CEP295, CEP350, CEP41, CEP43,
CEP44, CEP57, CEP57L1, CEP63, CEP68, CEP70, CEP72, CEP76, CEP78, CEP85, CEP85L, CEP97, CEPT1, CERCAM, CERK, CERKL, CERS1, CERS2, CERS4, CERS6, CERT1, CES2, CETN1, CETN2, CETN3,
CFAP119, CFAP144, CFAP184, CFAP20, CFAP221, CFAP251, CFAP263, CFAP298, CFAP36, CFAP410, CFAP418, CFAP43, CFAP44, CFAP45, CFAP46, CFAP47, CFAP52, CFAP57, CFAP58, CFAP61, CFAP68, CFAP70, CFAP90, CFAP91, CFAP97,
CFAP97D1, CFB, CFC1, CFDP1, CFH, CFHR3, CFI, CFL1, CFL2, CFLAR, CFTR, CGB3, CGB7, CGGBP1, CGN, CGREF1, CGRRF1, CH25H, CHADL, CHAF1A, CHAF1B, CHAMP1, CHCHD1, CHCHD2, CHCHD3,
CHCHD4, CHCHD5, CHCHD6, CHCHD7, CHD1, CHD1L, CHD2, CHD3, CHD4, CHD5, CHD6, CHD7, CHD8, CHD9, CHDH, CHEK1, CHEK2, CHERP, CHFR, CHGA, CHGB, CHI3L1, CHI3L2, CHIA, CHIC1,
CHIC2, CHID1, CHKA, CHL1, CHLSN, CHM, CHML, CHMP1A, CHMP2A, CHMP2B, CHMP3, CHMP4A, CHMP4B, CHMP4C, CHMP5, CHMP6, CHMP7, CHN1, CHN2, CHODL, CHORDC1, CHP1, CHPF, CHPF2, CHPT1,
CHRAC1, CHRD, CHRDL1, CHRM1, CHRM2, CHRM3, CHRNA10, CHRNA2, CHRNA3, CHRNA4, CHRNA7, CHRNA9, CHRNB1, CHRNB2, CHRNB4, CHRND, CHST1, CHST10, CHST11, CHST12, CHST14, CHST15, CHST2, CHST3, CHST7,
CHST8, CHSY1, CHTF18, CHTF8, CHTOP, CHUK, CHURC1-FNTB, CIAO1, CIAO2A, CIAO2B, CIAO3, CIAPIN1, CIART, CIB1, CIB2, CIBAR1, CIBAR2, CIC, CIDEB, CIITA, CILK1, CILP, CIMAP3, CIMIP2B, CIMIP6,
CINP, CIP2A, CIPC, CIRBP, CIROZ, CIRSR, CISD1, CISD2, CISD3, CIT, CITED1, CITED2, CIZ1, CKAP2, CKAP4, CKAP5, CKB, CKLF, CKM, CKMT1A, CKMT1B, CKMT2, CKS1B, CKS2, CLASP1,
CLASP2, CLASRP, CLBA1, CLCA4, CLCC1, CLCN2, CLCN3, CLCN4, CLCN5, CLCN6, CLCN7, CLCNKA, CLDN1, CLDN10, CLDN11, CLDN12, CLDN15, CLDN5, CLDND1, CLDND2, CLEC16A, CLEC18B, CLEC2A, CLEC2D, CLEC3B,
CLEC4G, CLEC7A, CLGN, CLHC1, CLIC1, CLIC2, CLIC4, CLIC5, CLIC6, CLINT1, CLIP1, CLIP2, CLIP3, CLIP4, CLK1, CLK2, CLK3, CLK4, CLMN, CLMP, CLN3, CLN5, CLN6, CLN8, CLNS1A,
CLOCK, CLP1, CLPB, CLPP, CLPTM1, CLPTM1L, CLPX, CLSTN1, CLSTN2, CLSTN3, CLTA, CLTB, CLTC, CLU, CLUH, CLUL1, CLVS1, CLVS2, CLXN, CLYBL, CMAS, CMBL, CMC1, CMC4, CMIP,
CMPK1, CMPK2, CMTM1, CMTM2, CMTM3, CMTM4, CMTM5, CMTM6, CMTM7, CMTR1, CMTR2, CMYA5, CNBP, CNDP1, CNDP2, CNGB1, CNIH1, CNIH2, CNIH3, CNIH4, CNKSR2, CNKSR3, CNN1, CNN2, CNN3,
CNNM1, CNNM2, CNNM3, CNNM4, CNOT1, CNOT10, CNOT11, CNOT12, CNOT2, CNOT3, CNOT4, CNOT6, CNOT6L, CNOT7, CNOT8, CNOT9, CNP, CNPPD1, CNPY2, CNPY3, CNPY4, CNR1, CNRIP1, CNST, CNTF,
CNTFR, CNTN1, CNTN2, CNTN3, CNTN4, CNTN5, CNTN6, CNTNAP1, CNTNAP2, CNTNAP3, CNTNAP3B, CNTNAP4, CNTNAP5, CNTRL, CNTROB, COA1, COA3, COA5, COA6, COA7, COASY, COBL, COBLL1, COCH, COG1,
COG2, COG3, COG4, COG5, COG6, COG7, COG8, COIL, COL12A1, COL14A1, COL15A1, COL16A1, COL18A1, COL1A1, COL1A2, COL20A1, COL21A1, COL27A1, COL2A1, COL3A1, COL4A1, COL4A2, COL4A3, COL4A5, COL5A1,
COL5A2, COL6A1, COL6A2, COL6A3, COL8A1, COL9A1, COL9A2, COL9A3, COLEC11, COLGALT1, COLGALT2, COMMD1, COMMD10, COMMD2, COMMD3, COMMD4, COMMD5, COMMD6, COMMD7, COMMD8, COMMD9, COMP, COMT, COMTD1, COP1,
COPA, COPB1, COPB2, COPE, COPG1, COPG2, COPS2, COPS3, COPS4, COPS5, COPS6, COPS7A, COPS7B, COPS8, COPS9, COPZ1, COQ10A, COQ10B, COQ2, COQ3, COQ4, COQ5, COQ6, COQ7, COQ8A,
COQ8B, COQ9, CORO1A, CORO1B, CORO1C, CORO2A, CORO2B, CORO6, CORO7-PAM16, CORT, COTL1, COX10, COX11, COX15, COX16, COX17, COX18, COX19, COX20, COX4I1, COX5A, COX5B, COX6A1, COX6A1P2, COX6B1,
COX6C, COX7A1, COX7A2, COX7A2L, COX7B, COX7C, COX8A, COXFA4, COXFA4L2, CP, CPA2, CPA4, CPA5, CPAMD8, CPAP, CPB1, CPB2, CPD, CPE, CPEB1, CPEB2, CPEB3, CPEB4, CPLANE1, CPLX1,
CPLX2, CPLX3, CPM, CPNE1, CPNE2, CPNE3, CPNE4, CPNE5, CPNE6, CPNE7, CPNE8, CPNE9, CPOX, CPPED1, CPQ, CPS1, CPSF1, CPSF2, CPSF3, CPSF4, CPSF6, CPSF7, CPT1A, CPT1B, CPT1C,
CPT2, CPTP, CPVL, CPXM1, CPXM2, CRABP1, CRABP2, CRACD, CRADD, CRAMP1, CRAT, CRB1, CRB2, CRBN, CRCP, CREB1, CREB3, CREB3L1, CREB3L2, CREB3L4, CREB5, CREBBP, CREBL2, CREBRF, CREBZF,
CREG1, CREG2, CRELD1, CRELD2, CREM, CRH, CRHBP, CRHR1, CRHR2, CRIM1, CRIP2, CRIPAK, CRIPT, CRISP2, CRISPLD1, CRISPLD2, CRK, CRKL, CRLF1, CRLF3, CRLS1, CRMP1, CRNKL1, CROCC, CROT,
CRPPA, CRTAC1, CRTAM, CRTAP, CRTC1, CRTC2, CRTC3, CRX, CRY1, CRY2, CRYAB, CRYBB2, CRYBG1, CRYBG2, CRYBG3, CRYGD, CRYL1, CRYM, CRYZ, CRYZL1, CS, CSAD, CSDC2, CSDE1, CSE1L,
CSF1, CSF1R, CSGALNACT1, CSGALNACT2, CSH1, CSH2, CSHL1, CSK, CSMD1, CSMD2, CSMD3, CSNK1A1, CSNK1A1L, CSNK1D, CSNK1E, CSNK1G1, CSNK1G2, CSNK1G3, CSNK2A1, CSNK2A2, CSNK2B, CSPG4, CSPG5, CSPP1, CSRNP1,
CSRNP2, CSRNP3, CSRP1, CSRP2, CSRP3, CST2, CST3, CSTB, CSTF1, CSTF2, CSTF2T, CSTF3, CSTPP1, CT45A1, CT45A2, CT45A3, CTAGE4, CTBP1, CTBP2, CTBS, CTC1, CTCF, CTDNEP1, CTDP1, CTDSP1,
CTDSP2, CTDSPL, CTDSPL2, CTH, CTIF, CTNNA1, CTNNA2, CTNNA3, CTNNAL1, CTNNB1, CTNNBIP1, CTNNBL1, CTNND1, CTNND2, CTNS, CTPS1, CTPS2, CTR9, CTSA, CTSB, CTSC, CTSD, CTSF, CTSH, CTSK,
CTSL, CTSS, CTSZ, CTTN, CTTNBP2, CTTNBP2NL, CTU1, CTU2, CTXN1, CTXN3, CUEDC1, CUEDC2, CUL1, CUL2, CUL3, CUL4A, CUL4B, CUL5, CUL7, CUL9, CUTA, CUTC, CUX1, CUX2, CUZD1,
CWC22, CWC25, CWC27, CWF19L1, CWF19L2, CX3CL1, CX3CR1, CXADR, CXCL12, CXCL14, CXCL16, CXCL2, CXCL8, CXCL9, CXCR4, CXXC1, CXXC4, CXXC5, CYB561, CYB561A3, CYB561D1, CYB561D2, CYB5A, CYB5B, CYB5D1
